Organism: Homo sapiens
Source: Enrichr library Rummagene signatures
Set type: gene sets mined from supplementary tables of open-access papers
Resource: https://rummagene.com/

Labelled up (328):
GNB1, RRAD, CRABP2, CDK5R1, PIP5K1B, XK, SRP19, COX6C, SELENBP1, CLCN6, PTPRD, GOT2, PKP2, DSTN, HPRT1, STXBP1, ALDOA, ATP1A3, ADSS2, EPHA5, ATP1A1, MAPK9, PREP, RNASE1, FKBP1A,
SCRN1, PRKACA, MOBP, BABAM2, AP2S1, FKBP1C, SLC25A11, SH3GL2, FBLN1, PDK2, ACTN2, HYOU1, MAOB, EPS15, RAB40AL, ITPR1, CNN1, CUL3, ANK3, UBE2D2, NAPG, NAB2, SYP, CACNA1C, CCKBR,
ITPKA, IDS, GABRA2, FGF13, TIAM1, CRHR1, COX6B1, CRYM, CLCN4, MBP, GUCY1A1, MADD, RABGGTA, PDHA1, FUT8, SNCA, PITPNA, LIPC, LINC02210-CRHR1, SPTB, MAP1A, PTK2B, PCYT2, WASF1, MLF2,
TAC1, NR2F6, HPCAL1, RAB40B, EXTL1, CHN1, CYCS, TLK1, EXTL2, WNT2, GAP43, KLHDC3, MAPK11, OCRL, GAD1, PGAM1, MEF2C, ATP5PB, FKBP8, PTDSS1, MAPK3, NEFL, PRKCD, CHGA, RGS7,
CDS1, IGFBP6, ARHGEF12, PPM1A, ACSL1, ABR, MAP7, PTPN3, COX11, ATP2B3, VGLL1, GCA, QPCT, HYAL3, LDHA, MAPRE2, ACHE, CDH18, KIAA0513, PTPRM, GNAZ, RELN, HRAS, NELL1, COX7C,
USP11, PRDM2, PRKCQ, APOA1, TCEAL1, PTPRO, CAMK4, CSNK1G2, MAPRE3, LIPE, SPA17, SPINT2, CDH4, APP, STX1A, TNNT1, NR2F2, COPS8, CALB2, PPP1R2P1, OXCT1, LPIN2, SLC2A3, KIFAP3, RAB11A,
POLR2K, SRD5A1, VAMP1, PDE2A, GUK1, MATK, PPP3CB, AKAP12, DCK, CACNB4, CGREF1, IDH3A, MPL, EEF1A2, RAB40A, CELSR2, SEC23A, IGF1, RIN1, ICAM5, CDH12, APOBEC1, CYFIP2, CAMK2G, CRABP1,
HLF, ARL1, GRSF1, RAPGEF5, GPM6A, ATP6V0D1, ATP6V1B2, OAT, VDAC1, KIAA0232, CD200, CLDN10, HCCS, HINT1, PTHLH, PRNP, HMOX2, MECP2, INPP4A, PKIA, DUSP2, NDRG1, COL9A2, MMD, MAL,
CORO1A, ACTR1A, GET1, YWHAB, ADARB1, SULT2B1, ELOC, DBP, PLD3, GRM3, GRIN2A, PTGER3, ATP2A2, CDC27, GRK5, PGAM4, GNAL, PCSK2, CNTN2, SERPINI1, PPP1R7, CACNB2, SUMO3, ITGA9, PTPRN2,
ATP5MC1, ANXA3, GABRG2, TUSC3, SRPK2, FUT1, DRD2, ATP5MC3, CD47, VPS41, SLC30A3, PPP1R2B, IGHMBP2, FABP6, ISCU, GPR68, STMN2, CTBP1, ITGB1BP1, PPP1R2, ATP6V0C, PPP2R5E, JAK3, MAPK8IP2, EPHA4,
STAT4, EGR4, FGF12, RASA1, KIF5A, PRKG1, DUSP3, CYP1A1, NAPA, MGLL, SMARCA2, FECH, THY1, CX3CL1, PDE4A, TYRP1, PRKCZ, NEDD8, SLC2A14, TCEA2, NNT, PSMD1, OSTF1, MGAT3, APBB1,
CDK5, COX5A, GABRA1, CSRP1, PPP2R2B, DOC2A, SNTA1, RIMS3, PSMD12, ANK1, ADORA1, DNM1L, ME1, MAN2A2, DPYSL2, SCAMP1, UBE3A, TBR1, RBP4, SPTBN1, DCTD, MAPK1, ATP6V1E1, RPS6KA2, TPD52,
RAB3A, LGALS8, GNAQ, RGS4, RPS6KA3, MDH1, MAPK8, GLRX, NPTX2, KCNJ4, PPP2CA, NRG1, SLC9A6, TPD52L1, DLG4, PRKAA2, VRK1, PSEN2, ELAVL3, ANXA11, YARS1, NEUROD2, PLCL1, OAZ1, ELL2,
DYRK1A, IL12RB2, UBE2B

Set: PMC5603565-41598 2017 12087 MOESM2 ESM.xls-up And Down Regulated genes-Unnamed 6
Study: PMC5603565
